Myotis levis: curated Gene Ontology annotations
Source: UniProt-GOA
Evidence codes: ISS sequence or structural similarity

mitochondrial inner membrane (cellular component, GO:0005743)
- MT-CYB (Cytochrome b): located in, ISS
